# inner medulla

Organism: Drosophila melanogaster
Source: FlyBase phenotype annotations (phenotypic class, or the anatomical structure affected)

Layers 8-10 of the medulla.

Genes whose perturbation gives this phenotype (2):
- CadN (Cadherin-N): CadN<M19> (adult stage, somatic clone) PMID:23352166; CadN<Δ14> (adult stage, somatic clone) PMID:23352166; CadN<Δ14> (P-stage, somatic clone) PMID:23352166
- Sema1a (Semaphorin 1a): Sema1a<k13702> (adult stage, somatic clone) PMID:23352166; Sema1a<k13702> (P-stage, somatic clone) PMID:23352166

Further genes annotated to more specific terms (2):
PlexA vvl

Identifier: FBbt:00003757
Synonyms: MEI
Parent terms: is a medulla layer
Child terms with annotated genes: medulla layer M8 (1); medulla layer M9 (2); medulla layer M10 (3)
